Relations of Homo sapiens KCNJ14 in curated interaction databases, through Pathway Commons

KCNJ14 interacts with AR (BIND) [PMID 16137620]; ATF2 (BIND) [PMID 15546613]; BLVRA (BIND) [PMID 16137620]; CARM1 (BIND) [PMID 16137620]; CDC6 (BIND) [PMID 16109380]; CLDN11 (BIND) [PMID 15924147]; CREBBP (BIND) [PMID 15829968]; CTNNB1 (BIND) [PMID 15829968]; E2F4 (BIND) [PMID 11799067, 15525513, 15782160]; EP300 (BIND) [PMID 16137620]; HMGA1 (BIND) [PMID 15924147]; JUN (BIND) [PMID 15546613]; KAT5 (BIND) [PMID 15829968]; MBD3 (BIND) [PMID 14633992]; MCM5 (BIND) [PMID 16109380]; MECP2 (BIND) [PMID 14633992]; MED1 (BIND) [PMID 16137620]; NCOA1 (BIND) [PMID 16137620]; NCOA2 (BIND) [PMID 16137620]; NCOA3 (BIND) [PMID 16137620]; ORC1 (BIND) [PMID 16109380]; ORC2 (BIND) [PMID 15910003, 16109380]; ORC4 (BIND) [PMID 16109380]; POLR2A (BIND) [PMID 15899964]; RBL2 (BIND) [PMID 15525513].
KCNJ14 interacts with RUVBL1 (BIND) [PMID 15829968]; SERPINB13 (BIND) [PMID 15829968]; SP1 (BIND) [PMID 15838506]; TAF1 (BIND) [PMID 15899964, 15988478]; TBP (BIND) [PMID 16137620]; TP53 (BIND) [PMID 16009130]; TP73 (BIND) [PMID 15893728]; XRCC5 (BIND) [PMID 15910003].